Organism: Homo sapiens
Source: Orphanet rare diseases and associated genes

Associated genes (1):
- NOTCH2 (notch receptor 2): disease-causing germline mutation(s) (gain of function), PMID:21378985

Disease: Hajdu-Cheney syndrome
A rare autosomal dominant skeletal disorder, characterized by progressive bone resorption in the distal phalanges (acro-osteolysis), progressive osteoporosis, distinct craniofacial changes, dental anomalies, and occasional association with renal abnormalities.
Identifier: ORPHA:955
Parent terms: is a Primary osteolysis; is a Syndromic renal or urinary tract malformation; is a Rare rheumatologic disease; is a Rare pediatric rheumatologic disease
